Disease: Inflammatory Hepatocellular Adenoma
Species: Homo sapiens
Database: DisGeNET, all sources
UMLS: C3273010
Class: Neoplastic Process

Score below 0.1, mostly text-mined (10):
- CD34 (CD34 molecule)
- CRP (C-reactive protein)
- GLUL (glutamate-ammonia ligase)
- IL6ST (interleukin 6 cytokine family signal transducer)
- GNE (glucosamine (UDP-N-acetyl)-2-epimerase/N-acetylmannosamine kinase)
- OSM (oncostatin M)
- SAA1 (serum amyloid A1)
- SAA2 (serum amyloid A2)
- STAT3 (signal transducer and activator of transcription 3)
- LRPPRC (leucine rich pentatricopeptide repeat containing)
